rRNA (adenine) methyltransferase activity
Sus scrofa, Gene Ontology annotations

Catalysis of the reaction: S-adenosyl-L-methionine + rRNA = S-adenosyl-L-homocysteine + rRNA containing methyladenine.

Identifier: GO:0016433
Parent terms: is a rRNA methyltransferase activity
Child terms with annotated genes: rRNA (adenine-N6,N6-)-dimethyltransferase activity (4); rRNA (adenine-N6-)-methyltransferase activity (1); rRNA (adenine-N1-)-methyltransferase activity (1)
Aspect: molecular function
Evidence codes: IEA electronic annotation

Genes annotated directly (1):
- TRMT61B (tRNA methyltransferase 61B): enables, IEA

Further genes annotated to more specific terms (6):
DIMT1, ZCCHC4, METTL25B, TFB2M, TFB1M, RRP8
